# Ea

Organism: Caenorhabditis elegans
Source: Alliance of Genome Resources curated wild-type expression

embryonic cell

Genes expressed here (35):
- plp-1 (Transcriptional activator plp-1): (Nematoda Life Stage, immunohistochemistry) PMID:19084000
- unc-32 (V-type proton ATPase 116 kDa subunit a 1): (Nematoda Life Stage, in situ reporter) PMID:7581455
- F22B7.9 (uncharacterized protein): (Nematoda Life Stage, in situ reporter) PMID:7581455
- sdz-4 (F-box domain-containing protein): (Nematoda Life Stage, in situ reporter) PMID:15581881
- sdz-33 (F-box associated domain-containing protein sdz-33): (Nematoda Life Stage, in situ reporter) PMID:15581881
- nit-1 (CN hydrolase domain-containing protein): (Nematoda Life Stage, in situ reporter) PMID:15581881
- sdz-1 (Skn-1 dependent zygotic transcript 1 protein): (Nematoda Life Stage, in situ reporter) PMID:15581881
- sem-2 (Transcription factor sem-2): (Nematoda Life Stage, in situ reporter) PMID:15737937
- gid-2 (RING-Gid-type domain-containing protein): (Nematoda Life Stage, in situ reporter) PMID:15737937
- elt-2 (Transcription factor elt-2): (Nematoda Life Stage, immunohistochemistry) PMID:9659934; (Nematoda Life Stage, in situ reporter) PMID:9659934
- sdz-31 (SKN-1 Dependent Zygotic transcript): (Nematoda Life Stage, in situ reporter) PMID:15737937; (Nematoda Life Stage, in situ reporter) PMID:15581881
- tbx-9 (T-box transcription factor tbx-9): (Nematoda Life Stage, RNA in situ) PMID:15066124; (Nematoda Life Stage, in situ reporter) PMID:15102704
- end-3 (GATA-type domain-containing protein): (Nematoda Life Stage, in situ reporter) PMID:18587405; (Nematoda Life Stage, in situ reporter) PMID:15737937; 1 more
- end-1 (GATA-type domain-containing protein): (Nematoda Life Stage, in situ reporter) PMID:15737937; (Nematoda Life Stage, RNA in situ) PMID:9353257
- nhr-2 (Nuclear hormone receptor family member nhr-2): (Nematoda Life Stage, in situ reporter) PMID:9133437; (Nematoda Life Stage, immunohistochemistry) PMID:9133437
- mrg-1 (Mortality factor related protein 1): (Nematoda Life Stage, immunohistochemistry) PMID:17215300
- pal-1 (Homeobox protein pal-1): (Nematoda Life Stage, immunohistochemistry) PMID:8861906
- unc-40 (Netrin receptor unc-40): (Nematoda Life Stage, in situ reporter) PMID:8861903
- wee-1.1 (Membrane-associated tyrosine- and threonine-specific cdc2-inhibitory kinase wee-1.1): (Nematoda Life Stage, in situ reporter) PMID:15737937; (Nematoda Life Stage, in situ reporter) PMID:25181289
- ref-1 (Regulator of fusion ref-1): (Nematoda Life Stage, in situ reporter) PMID:15935776
- B0228.7 (S-methyl-5'-thioadenosine phosphorylase): (Nematoda Life Stage, in situ reporter) PMID:7581455
- F53H8.3 (Major facilitator superfamily (MFS) profile domain-containing protein): (Nematoda Life Stage, in situ reporter) PMID:11997343
- mrck-1 (Serine/threonine-protein kinase mrck-1;non-specific serine/threonine protein kinase): (gastrulating embryo Ce, expression assay) PMID:27451898
- med-1 (GATA-type domain-containing protein): (Nematoda Life Stage, in situ reporter) PMID:11463373
- sdz-23 (EGF-like domain-containing protein): (Nematoda Life Stage, in situ reporter) PMID:16112103; (Nematoda Life Stage, in situ reporter) PMID:15737937; 1 more
- mes-3 (Polycomb protein mes-3): (Nematoda Life Stage, immunohistochemistry) PMID:11729149
- hlh-29 (BHLH domain-containing protein): (Nematoda Life Stage, in situ reporter) PMID:15935776; (Nematoda Life Stage, in situ reporter) PMID:15737937
- sdz-36 (SKN-1 Dependent Zygotic transcript): (Nematoda Life Stage, in situ reporter) PMID:15581881
- sdz-26 (SKN-1 Dependent Zygotic transcript): (Nematoda Life Stage, in situ reporter) PMID:16112103; (Nematoda Life Stage, in situ reporter) PMID:15581881
- gsr-1 (Glutathione reductase, mitochondrial): (Nematoda Life Stage, in situ reporter) PMID:27117030
- tbx-8 (T-box transcription factor tbx-8): (Nematoda Life Stage, in situ reporter) PMID:15102704; (Nematoda Life Stage, RNA in situ) PMID:15066124
- scc-1 (Sister chromatid cohesion protein 1): (Nematoda Life Stage, immunohistochemistry) PMID:12808038
- hlh-28 (BHLH domain-containing protein): (Nematoda Life Stage, in situ reporter) PMID:15737937
- inx-3 (Innexin-3): (Nematoda Life Stage, immunohistochemistry) PMID:12679112
- sun-1 (Sun domain-containing protein 1): (Nematoda Life Stage, immunohistochemistry) PMID:15100407

Further genes annotated to more specific terms (1):
- lin-12 (lin-12/Notch intracellular domain)

Identifier: WBbt:0006733
Parent terms: is a E lineage cell; is a embryonic cell
Child terms with annotated genes: Ea nucleus (1)
